CCZ1 (Homo sapiens): relations recorded in curated interaction databases

CCZ1 interacts with ABHD17A (BioGRID) [PMID 33961781]; AFG2B (BioGRID) [PMID 33961781]; APP (BioGRID) [PMID 21832049]; ATG16L1 (BioGRID) [PMID 37689310]; BAG2 (BioGRID) [PMID 33961781]; CACNB1 (BioGRID) [PMID 33961781]; CAPN2 (BioGRID) [PMID 33961781]; CAPZB (BioGRID) [PMID 35271311]; CCIN (BioGRID) [PMID 33961781]; CCL3 (BioGRID) [PMID 33961781]; CCZ1B (BioGRID) [PMID 35271311]; CDC5L (IntAct/BioGRID) [PMID 20467437]; CDK20 (BioGRID) [PMID 33961781]; CEP44 (BioGRID) [PMID 26638075]; D2HGDH (BioGRID) [PMID 33961781]; DCAF11 (BioGRID) [PMID 37689310]; DDA1 (BioGRID) [PMID 37689310]; DEDD (IntAct) [PMID 20195357]; DET1 (BioGRID) [PMID 37689310]; DHFR (BioGRID) [PMID 33961781]; DNAI2 (BioGRID) [PMID 33961781]; EEF1AKMT3 (BioGRID) [PMID 33961781]; ENG (IntAct/BioGRID) [PMID 31540324]; ETFRF1 (BioGRID) [PMID 28514442, 33961781]; FAM167A (BioGRID) [PMID 33961781].
CCZ1 interacts with FAM174A (BioGRID) [PMID 33961781]; FBXL9P (BioGRID) [PMID 33961781]; FYCO1 (IntAct/BioGRID) [PMID 20562859]; GNB2 (BioGRID) [PMID 37689310]; GPR45 (BioGRID) [PMID 33961781]; INF2 (BioGRID) [PMID 33961781]; KBTBD4 (BioGRID) [PMID 33961781]; KIF16B (BioGRID) [PMID 28514442, 33961781]; KLHDC2 (BioGRID) [PMID 28514442, 33961781]; KLHL14 (BioGRID) [PMID 33961781]; KLHL34 (BioGRID) [PMID 33961781]; KLK15 (BioGRID) [PMID 33961781]; LMO2 (BioGRID) [PMID 28514442, 33961781]; MON1B (IntAct/BioGRID) [PMID 33144569, 35271311]; NOTCH1 (IntAct/BioGRID) [PMID 23022380]; NPAS1 (BioGRID) [PMID 33961781]; NPRL3 (BioGRID) [PMID 33961781]; PLAAT4 (BioGRID) [PMID 33961781]; PLEKHG7 (BioGRID) [PMID 33961781]; PML (BioGRID) [PMID 34795231]; PPAT (BioGRID) [PMID 26186194]; PRKAG3 (BioGRID) [PMID 33961781]; PRKN (BioGRID) [PMID 35256949]; PRPF40A (BioGRID) [PMID 35271311]; PUDP (BioGRID) [PMID 33961781].
CCZ1 interacts with RAB7A (IntAct/BioGRID) [PMID 29360040, 33144569, 34432599]; RCCD1 (BioGRID) [PMID 33961781]; RIMOC1 (BioGRID) [PMID 34432599]; RMC1 (IntAct/BioGRID) [PMID 33144569, 35271311]; RNF181 (BioGRID) [PMID 33961781]; RPS14 (BioGRID) [PMID 28514442, 33961781]; S100A6 (BioGRID) [PMID 33961781]; SF3B3 (BioGRID) [PMID 33961781]; SHFL (BioGRID) [PMID 33961781]; SIPA1L2 (BioGRID) [PMID 33961781]; SNX27 (BioGRID) [PMID 34315543]; SP3 (BioGRID) [PMID 35831314]; SP6 (BioGRID) [PMID 26186194, 28514442, 33961781]; SPHK1 (BioGRID) [PMID 33961781]; SPINT2 (BioGRID) [PMID 26186194, 28514442, 33961781]; SULT1C4 (BioGRID) [PMID 33961781]; THBS3 (BioGRID) [PMID 26186194, 28514442, 33961781]; TNFSF10 (BioGRID) [PMID 33961781]; TRIM67 (BioGRID) [PMID 36215168]; UBXN6 (BioGRID) [PMID 33961781]; UPP2 (BioGRID) [PMID 33961781]; VWA2 (BioGRID) [PMID 33961781].
CCZ1 is in a complex with MON1A (IntAct) [PMID 14681455, 33144569]; MON1B (IntAct) [PMID 14681455, 33144569]; RMC1 (IntAct) [PMID 14681455, 33144569].